Organism: Homo sapiens
Source: ChEA3 tissue library, liver
Content: genes co-expressed with the factor in samples of this tissue

Co-expressed genes (300):
AC110926.4 ODCP AVL9 MRPS17P1 E2F3P2 DRAXIN ZNF766 ZNF620 ZNF556 DNAAF10 TSPAN10 ZNF793 MYT1L ZBTB3 ZNF669 RPL23AP74 METTL2B LRRD1 CENPL NMNAT1 DISP2 ZNF829 ZNF426 P2RX5-TAX1BP3 NME7
ZNF891 RP11-124D2.7 VASH2 NANOG HNRNPA1L3 ZNF382 RP11-339B9.1 ZNF544 RNF222 SENP3-EIF4A1 MAP1LC3C ZNF90 CHST6 AL353898.1 GAPDHP61 ZNF714 RPS6P20 ZNF383 CTD-2521M24.4 RPS6P25 HMGB1P39 NACA4P ZNF724 ATCAY ZIM3
BCL2L15 MGC2752 MED18 ZNF101 ZNF554 ZNF713 POTEKP RP11-648O15.1 EFCAB11 ZNF347 PCLAF ZNF543 MORN3 FAM86DP FZD3 RP11-566K19.12 AC012454.4 ZNF321P UQCRHL TUBAP2 RP11-570L14.1 SLC60A2 LA16C-3G11.7 UBA52P6 GAPDHP72
ZNF567 RP11-586D19.1 AP1S3 LRRC36 DMC1 C14orf39 SFR1 PDZD7 CCDC157 RP11-307A17.2 LCTL ANKRD19P MTBP UBBP4 EIF4A1P4 CMB9-22P13.1 RBM22P2 TMEM191C TRIM7 ACTBP2 CENPBD2P CACNG8 AC011933.2 AC025335.1 ZNF90P3
LRRC57 RP11-681N23.1 TLL2 MED6 PSPN PABIR3 PIGBOS1 AC009967.3 FAM227A DFFB TAF1A SHC1P2 CTC-512J14.7 METTL2A AC073551.1 ZNF8 ZNF551 ACTG1P9 ACTBP11 FAM153CP RP11-229P13.2 KRT8P46 DUSP18 RIMS2 RPS6KA5
CDHR4 RHNO1 CIMIP2A ELOCP33 SANBR MANSC1 ZNF260 NUP37 PCDH11X AC069542.1 NACA3P OR7D2 TERB1 ACTG1P19 RPL24P2 EIF3FP3 AL354828.2 ATP5F1EP2 RPL23AP58 RSPH3 GAPDHP44 UBBP1 ZNF430 RP11-288E14.2 ACTG1P1
NOTO PMCHL1 KCNA7 ARHGEF39 RP11-270M14.1 RP11-408P14.1 SLC25A51 AL354828.1 NME1-NME2 MAPKAPK5 SRI EXOC6 POMZP3 BCAS4 CFAP97D1 ZNF850 GAPDHP1 HAP1 CFAP74 TBCCD1 RPGRIP1L PHKG1 DGKB ZNF273 POLR3K
ACTG1P20 SUMO2 MPP4 ZNF200 PRELID1P1 HSP90AB2P AACS MOCS3 ATP1A4 AC010886.2 AC018738.2 EIF4A1P10 NME6 RPL39L WDR31 JPT1 GAPDHP38 ZNF431 RP5-859M6.1 LINC02210 TUBBP1 TUBA1C C2orf81 RP13-198D9.4 RP11-665C16.9
BANF1P3 TECRP1 AC074019.2 MRPL42 RPL36A-HNRNPH2 ACTG1P10 B3GNT4 C1orf167 WDR73 AP006285.1 AP006285.2 MDS2 CCDC74BP1 RP11-122G18.7 MAD2L1 DIRAS2 GAPDHP63 AC073264.10 TLCD3B AC111200.2 ZBTB8B RP5-961K14.2 TMPRSS12 RP11-208P4.1 WDR17
RP11-2I17.1 ERN2 MTFMT SVOP TMEM145 EEF1GP1 LRRC74B C9orf85 NPM1P6 MTND4P30 NUDT19 PSMD10 ZNF843 GAPDHP2 ZNF738 RAET1E CTD-2026D20.3 KRT8P33 IQANK1 KRT18P31 ZBTB8A AC073065.3 GINS1 UQCRFS1P1 ZNF28
TVP23C NFXL1 GAPDHP65 RPL13AP20 AFG2A VTI1A RP11-486A14.1 IHO1 RPL32P29 PCDHGA6 ZNF99 RPL5P8 ERCC8 RAD1 CRLF3 SPATA31A7 NPM1P23 CTD-2192J16.20 CSTPP1 SLC52A1 EEF1B2P4 YEATS4 PUDP IGHVII-20-3 CHRNA5
ACTG1P12 RP11-809N15.3 GAPDHP21 GAPDHP60 EEF1E1 GTF2H3 MRLN DNAL1 DCUN1D5 RPL12P38 CD58 ZNF583 RHBDL2 ZNF492 ESCO2 RUNDC1 ZNF526 RP11-364L4.1 ACTBP9 RNFT2 KRT18P57 CYSTM1 B3GALT1 RP11-420H19.3 ZNF43

Transcription factor: ZNF283 (zinc finger protein 283)
